regulation of neutrophil differentiation (GO:0045658)
Danio rerio, FishEnrichr library GO Biological Process GeneRIF Predicted zscore

Set type: genes predicted for the term from their co-expression with genes already linked to it

Genes (91):
- ahr2 (aryl hydrocarbon receptor 2)
- cd180 (CD180 molecule)
- tie1 (tyrosine kinase with immunoglobulin-like and EGF-like domains 1)
- tlr5a (toll-like receptor 5a)
- cap1 (cyclase associated actin cytoskeleton regulatory protein 1)
- lmo2 (LIM domain only 2 (rhombotin-like 1))
- lyn (LYN proto-oncogene, Src family tyrosine kinase)
- il1b (interleukin 1, beta)
- egfl7 (EGF like domain multiple 7)
- havcr1 (hepatitis A virus cellular receptor 1)
- rgs2 (regulator of G protein signaling 2)
- fli1rs (Fli-1 proto-oncogene, ETS transcription factor-related sequence)
- ak2 (adenylate kinase 2)
- tmem88a (transmembrane protein 88 a)
- sox18 (SRY-box transcription factor 18)
- mmp25b (matrix metallopeptidase 25b)
- slc7a7 (solute carrier family 7 member 7)
- gadd45aa (growth arrest and DNA damage inducible alpha a)
- selp (selectin P)
- entpd1 (ectonucleoside triphosphate diphosphohydrolase 1)
- cebp1 (CCAAT/enhancer binding protein (C/EBP) 1)
- hs1bp3 (HCLS1 binding protein 3)
- hlx1 (H2.0 like homeo box 1)
- naca (nascent polypeptide associated complex subunit alpha)
- mcamb (melanoma cell adhesion molecule b)
- mmp13a.1 (matrix metallopeptidase 13a, tandem duplicate 1)
- flna (filamin A, alpha (actin binding protein 280))
- rpl22l1 (ribosomal protein L22-like 1)
- tlr5b (toll-like receptor 5b)
- glrx2 (glutaredoxin 2)
- flt4 (fms related receptor tyrosine kinase 4)
- gna12a (G protein subunit alpha 12a)
- pak2a (p21 protein (Cdc42/Rac)-activated kinase 2a)
- spi1b (Spi-1 proto-oncogene b)
- enpp1 (ectonucleotide pyrophosphatase/phosphodiesterase 1)
- inpp5d (inositol polyphosphate-5-phosphatase D)
- ctsk (cathepsin K)
- myb (MYB proto-oncogene, transcription factor)
- ifi30a (IFI30 lysosomal thiol reductase a)
- kdr (kinase insert domain receptor (a type III receptor tyrosine kinase))
- pmaip1 (phorbol-12-myristate-13-acetate-induced protein 1)
- il6st (interleukin 6 cytokine family signal transduce)
- mmp14b (matrix metallopeptidase 14b (membrane-inserted))
- scinlb (scinderin like b)
- bmp10 (bone morphogenetic protein 10)
- gadd45ab (growth arrest and DNA damage inducible alpha b)
- ptbp1a (polypyrimidine tract binding protein 1a)
- mpeg1.1 (macrophage expressed 1, tandem duplicate 1)
- il4r.1 (interleukin 4 receptor, tandem duplicate 1)
- hey2 (hes related family bHLH transcription factor with YRPW motif 2)
- tspan36 (tetraspanin 36)
- ednraa (endothelin receptor type Aa)
- cybb (cytochrome b-245 beta chain)
- grna (granulin a)
- cxcl8a (C-X-C motif chemokine ligand 8a)
- fzd2 (frizzled class receptor 2)
- ptpn6 (protein tyrosine phosphatase non-receptor type 6)
- rpl3 (ribosomal protein L3)
- cxcr4b (C-X-C motif chemokine receptor 4b)
- swap70b (switching B cell complex subunit SWAP70b)
- ponzr1 (plac8 onzin related protein 1)
- rab1ab (RAB1A, member RAS oncogene family b)
- hoxc9a (homeobox C9a)
- tmsb4x (thymosin beta 4 X-linked)
- erg (ETS transcription factor ERG)
- rap1b (RAP1B, member of RAS oncogene family)
- cdh5 (cadherin 5)
- dusp6 (dual specificity phosphatase 6)
- snx5 (sorting nexin 5)
- rac2 (Rac family small GTPase 2)
- arl6ip1 (ARL6 interacting reticulophagy regulator 1)
- sox7 (SRY-box transcription factor 7)
- dll4 (delta like canonical Notch ligand 4)
- trpv1 (transient receptor potential cation channel, subfamily V, member 1)
- nme2b.1 (NME/NM23 nucleoside diphosphate kinase 2b, tandem duplicate 1)
- aqp8a.1 (aquaporin 8a, tandem duplicate 1)
- cebpa (CCAAT enhancer binding protein alpha)
- mafba (MAF bZIP transcription factor Ba)
- tpm4a (tropomyosin 4a)
- wasb (WASP actin nucleation promoting factor b)
- rpl22 (ribosomal protein L22)
- klf2b (KLF transcription factor 2b)
- hmox1a (heme oxygenase 1a)
- flt1 (fms related receptor tyrosine kinase 1)
- stab2 (stabilin 2)
- tgfb1b (transforming growth factor, beta 1b)
- aqp1a.1 (aquaporin 1 (Colton blood group) a, tandem duplicate 1)
- tnfrsf1a (tumor necrosis factor receptor superfamily, member 1a)
- kdrl (kinase insert domain receptor like)
- tnfb (tumor necrosis factor b (TNF superfamily, member 2))
- msna (moesin a)
